Transcription factor: ZNF366 (zinc finger protein 366)
Species: Homo sapiens
Database: ChEA3 tissue library, other lower GI
Content: genes co-expressed with the factor in samples of this tissue

Co-expressed genes (300):
HNRNPA1P5, NLRP9P1, OR1D4, SLC25A5P2, RP11-447L10.1, OBP2B, AC066692.3, LRRC37A14P, MAGEA2, PEBP1P3, IL4, MPC1L, TPM3P7, U82695.9, RP4-775C13.1, RPS3AP29, MTND1P2, RP11-555K12.1, RPEL1, RP11-397E7.1, RP11-32P22.1, KRT87P, RP11-20I23.3, RP1-152L7.8, RP4-654C18.1,
RPL5P5, RP11-655M14.4, LYL1, PRAMEF1, AP000580.1, MTCO1P24, KCNE5, ASB11, CTD-2384B9.1, NRBF2P4, RP11-529J17.3, MTCO1P6, RP11-11M20.2, ST13P11, NMI, RP11-379K17.9, RPSAP70, RP11-805L22.2, NUDT15, CD80, DNAJC5B, SLC35F4, AIRIM, CTD-2006C1.13, AC007016.3,
SYCE3, EFNA4, TUBB8, B3GNT4, AC012454.4, NUS1P1, RP5-1120P11.4, AC002310.17, RPL10AP6, KLHL26, ZC2HC1C, CSTL1, LRG1, APOBEC3H, LDHAP7, AMYP1, RP3-405J10.2, ENAM, RP1-181J22.1, AP000936.1, C22orf42, SEL1L2, ZNF821, GGTLC5P, CHAF1B,
KLB, HTATSF1P1, RPSAP69, EEF1B2P6, SVOP, LRRC36, NOM1, ARHGAP39, POU6F1, AC141586.5, RP11-357K9.2, CFAP157, DNAJC24, PFKFB1, KCNJ2, FUT8, MTDH, TMEM134, LIN52, CLEC4M, SNX25P1, ZNF273, LTO1, SLC25A5P1, RNPC3,
LILRA2, GPR157, LAGE3P1, TTLL2, PRR19, EIF3CL, ATPAF2, AMPH, ETFBKMT, RP11-832N8.1, RSBN1L, RPSAP53, ANKK1, MCF2L2, RPL10AP2, WDR93, RP1-34L19.1, PACC1, RP11-333A23.1, IGHVII-44-3, EEF1A1P26, TERF1P5, SPMIP5, EIF3J, RP11-671E7.1,
RP11-468E2.2, SNCG, CA5A, CBX3, LYPD4, ZBTB25, SLC9B1, CDC20P1, RP13-608F4.5, RP11-791G16.2, AC008592.3, SNTG2, TGS1, CTC-329H14.1, ZNF665, NKAPD1, UROS, CSKMT, PAGE2B, MAL, LRRC69, ENDOV, AC009892.5, H2AC19, CTC-394G3.1,
RP11-638D14.1, RP11-473P24.2, ZNF234, RHAG, PMS2P9, NOXO1, CABP4, KRT18P46, MAST1, MTCO2P22, RP11-162O12.1, RP13-619I2.2, RPL12P12, RP1-232L22__B.1, AC226150.3, CTD-2128F4.1, OR4A9P, RP11-118N24.2, RP11-12N13.1, RP11-219H23.2, TUBB1P2, RP11-311P8.2, CALCP, RP11-629B11.4, COPS7B,
CDCA4P2, RP11-321E2.7, RP11-321E2.9, AL354828.2, SMPD2, CSF2RA, RP11-81M19.1, RP11-440L16.1, SLC19A4P, AC006335.2, RP11-72H11.1, RP11-146P2.1, P2RY11, SEPTIN12, CEBPZ, OR3B1P, RP11-713C19.1, OR5AP1P, EEF1DP4, MED19, RP11-51L5.2, RNASE9, USP9YP30, RP11-111G20.3, SLX9P1,
PSTK, RANP7, STRADBP1, IGLVV-58, UBE2V1P9, SFI1, AC006328.9, HSFY4P, MAGEB18, OR2AP1, RBMY2HP, RP11-589F4.2, RP11-719L21.1, VN1R65P, RP1-258N20.3, BUD31P1, OR4K7P, AC027124.2, CTC-550M4.1, RP11-138A23.1, RP11-829H16.1, RP4-539M6.18, TBL1YP1, CASP3P1, CDY7P,
CLUHP2, IGKV2D-38, LL22NC03-84E4.8, OR5AR1, OR5W1P, RBMY1KP, RP11-268I9.4, RP11-768G3.1, RP3-377O6.2, ANKRD36P1, MRPS36P3, RP13-146A14.1, XGY1, TLR7, RP11-413E6.2, RP11-316M21.9, RP11-432M8.19, OR5AN1, HOMER2P2, OR4G1P, DISP2, OR1A2, OR5BN1P, AC013467.1, OR8K4P,
PIGPP2, RPL35AP, PRMT9, TMEM248P1, UBE2V1P6, CTXN1, AC018717.2, CRX, TTPA, RP3-468K18.7, DNAH9, RASGRP3, RPL23AP27, AC092601.1, MRM3P1, RP11-355I22.8, RP3-358H7.1, FAM9C, OR5AL1, MTND6P17, OR5M14P, RP1-90J4.3, RP11-1217F2.18, RP11-163O19.16, PDLIM1P3,
SLC22A14, PIGFP3, HIGD1AP12, RP11-598D12.5, ZNF736P10Y, SEPHS1P7, AC005609.2, EXOGP1, FUT5, AC009237.13, AC009494.3, AF146191.8, CTD-3051L14.14, DUXAP2, SLX9P3, GM2AP2, MRPL42P3, NDUFB4P7, OR4C5, OR5AZ1P, OR8H3, PIGPP4, RP11-10A2.1, RP11-135M8__A.1, RP11-170L3.5
